hsa-miR-519b-5p
Homo sapiens, ENCORI (starBase), predicted sites supported by Argonaute CLIP-seq

Targets (856):
AARS1, ABHD2, AC087632.2, AC099850.2, AC116366.1, AC244197.3, ACKR3, ACP1, ACSL4, ACSL6, ACTG1, ACVR2B, ADAM9, ADAMTS12, ADAMTS9, ADAR, ADCY6, ADD3, ADGRL2, ADIPOR2, AEBP2, AEN, AFF4, AGO3, AHCTF1,
AHR, AL096711.2, AL445685.3, AMD1, ANGPTL4, ANK2, ANKRD11, ANLN, ANXA11, ANXA2, APC, APLP2, APMAP, APOA2, ARCN1, ARF3, ARF6, ARFGEF3, ARHGAP5, ARID2, ARIH1, ARK2N, ARL2BP, ARL6IP5, ARL6IP6,
ARL8B, ARMCX5-GPRASP2, ASB13, ASCC3, ATF3, ATG14, ATL3, ATP11C, ATP13A3, ATP1B3, ATP2A2, ATP2B4, ATP5IF1, ATP6AP2, ATP6V0E1, ATP9A, ATPAF1, AURKA, AVL9, AXL, B4GALT1, BAG2, BATF3, BAZ1B, BBS10,
BCAT1, BCL2L2, BEND4, BICD2, BLCAP, BLOC1S5-TXNDC5, BMI1, BMPR2, BPNT2, BPTF, BRD4, BRWD3, BZW1, C18orf32, C1QBP, C1QTNF6, C2CD5, C2orf68, CA2, CAB39, CACUL1, CACYBP, CALCRL, CALD1, CALM1,
CAMSAP2, CAP1, CASC3, CASP2, CASP3, CAST, CBL, CBX1, CBX3, CBX4, CCDC186, CCDC43, CCDC6, CCDC68, CCND1, CCND3, CCNG1, CCNK, CCNL1, CCNL2, CD44, CD9, CDAN1, CDC42BPA, CDC5L,
CDCA4, CDCP1, CDK6, CDKN1B, CEBPG, CELF1, CELF2, CHD2, CHERP, CHKA, CHLSN, CHMP1B, CKAP2, CKAP5, CLCN3, CLCN5, CLDN11, CLDN7, CLEC17A, CLIP1, CLK4, CLOCK, CLSTN3, CMTM4, CNNM4,
CNOT1, CNTNAP1, COL5A2, COL6A3, COLGALT2, COPZ1, CORO1C, CPA4, CPD, CREB1, CREB5, CREBRF, CRIPT, CRLF3, CRTAP, CSNK1A1, CSNK1G1, CTDSPL, CTTNBP2NL, CUL3, CUL4A, CUL4B, CXADR, CYBRD1, CYP26B1,
CYP51A1, CYSTM1, CYTH1, CYTH3, DAAM2, DAB2, DCP2, DDHD2, DDIAS, DDIT4, DDX21, DDX3X, DENND10, DGCR8, DIP2B, DIRAS1, DKK1, DLC1, DNAJB9, DNAJC16, DPH2, DPP9, DPY19L1, DSEL, DSG2,
DTL, DTNA, DTX3L, E2F7, ECHDC1, EDC3, EDEM1, EEF1E1, EFNB2, EGLN3, EID1, EIF2AK1, EIF4B, EIF5, ELK3, ELL2, EML4, ENC1, ENO1, EPB41, EPB41L5, EPC2, EPDR1, ERC1, ERLIN1,
ERLIN2, ESM1, ETNK1, ETV5, EVL, FAM107B, FAM131A, FAM76B, FASTKD3, FBRS, FBXL3, FBXL7, FBXO11, FBXO21, FEZ2, FHIP2A, FHL1, FMNL3, FNDC3A, FOXF1, FOXK2, FOXO1, FOXO3, FSAF1, FSD1L,
FST, FSTL1, FYCO1, G3BP1, G3BP2, GABARAPL1, GABRB3, GALC, GAN, GAPVD1, GCLC, GINS2, GINS3, GLRX, GMFB, GNAI1, GNAI2, GNAI3, GNAQ, GNB4, GOLGA5, GOLGB1, GOLM2, GOLPH3, GOPC,
GPAM, GPM6B, GPRASP3, GRK3, GRPEL2, GRWD1, GSTA4, GTF2A1, GTF3C4, GTPBP3, GXYLT1, GYG1, GYS1, H3-3B, HCLS1, HDAC7, HDIP1, HECTD4, HIC2, HIPK1, HIPK2, HIPK3, HIVEP2, HMG20A, HMOX1,
HNRNPC, HNRNPR, HOXB3, HPS3, HS2ST1, HSDL1, HSP90AA1, HYCC1, HYCC2, IDS, IGF2BP1, IL6ST, ILF3, INPP5F, INSIG1, INSM1, INTS6L, IP6K2, IQGAP1, ITGAV, ITM2B, ITSN1, JMJD1C, JRK, KALRN,
KAT2A, KBTBD3, KCNH8, KCNMA1, KDM5A, KHNYN, KIAA0232, KIAA0408, KLF10, KLF13, KLHL5, KRT80, L3MBTL2, LAMC1, LATS2, LCOR, LCP1, LIFR, LIN28B, LMNA, LMNB1, LMO3, LMTK2, LOXL2, LPGAT1,
LPP, LRATD2, LRRC58, LUZP1, M6PR, MAF, MAGED1, MAGOHB, MAL2, MANEA, MANEAL, MAP1B, MAP2, MAP3K21, MAP3K3, MAP4, MAPK8, MAPKAPK5, MAT2A, MAU2, MBNL1, MBNL2, MBNL3, MCC, MCL1,
MCM3, MED24, MED4, MEF2D, MEGF9, MEX3B, MFAP3L, MKLN1, MLEC, MLLT10, MME, MMGT1, MMP1, MMP16, MMRN1, MMUT, MN1, MOB4, MPZL1, MPZL2, MRI1, MRPL19, MRPL35, MRPL42, MSMO1,
MTAP, MTCL1, MTHFR, MTPN, MXD1, MXRA7, MYH10, MYO6, MYOF, N4BP1, NAB1, NAT10, NBN, NCAPG2, NCOA2, NCOA4, NDEL1, NDRG1, NDST1, NEBL, NFAT5, NFATC4, NFE2L1, NFIB, NFKBIZ,
NFYA, NHLRC2, NIPSNAP3A, NMNAT2, NMT1, NPLOC4, NPR3, NRAS, NRBF2, NRCAM, NRIP1, NUAK2, NUCKS1, NUDT16, NUP50, NUP98, NXPE3, OAZ2, OCIAD1, OCRL, OGA, OGFOD2, OGG1, OGT, ONECUT2,
OSR2, OSTM1, OTUD3, OTUD4, PABIR1, PAFAH1B1, PAICS, PAK4, PAN3, PANK3, PAPPA, PARD6B, PARP12, PBDC1, PCBD2, PCDHA1, PCDHA10, PCDHA11, PCDHA12, PCDHA13, PCDHA2, PCDHA3, PCDHA4, PCDHA5, PCDHA6,
PCDHA7, PCDHA8, PCDHA9, PCDHAC1, PCDHAC2, PCDHB9, PCDHGC3, PCF11, PCGF3, PCLAF, PCMTD2, PDCD4, PDHX, PDLIM5, PDPN, PDXK, PDXP, PDZD4, PDZD8, PEBP1, PEDS1, PEF1, PEG10, PEX5L, PGK1,
PGM2L1, PGM3, PHF6, PHLPP2, PI15, PID1, PIGM, PIK3AP1, PJA2, PKN2, PLAGL2, PLCB2, PLEKHA3, PLK2, PLXNB2, PMEPA1, PMP22, PNKD, PNMA8A, POLE, POLR1G, POLR3G, PPARA, PPIP5K2, PPP1CB,
PPP1R12A, PPP3CA, PPP4R3A, PPP4R3B, PPP6R3, PRDX3, PREB, PRKAA1, PRKAA2, PRKAB2, PRKAR1A, PRKAR2B, PRKD3, PRNP, PROX1, PRRC2C, PSMD12, PSPC1, PTCH1, PTDSS1, PTEN, PTPN2, PTPN4, PUM2, PXMP4,
QKI, RAB14, RAB31, RAB35, RAB5B, RAB7A, RAB8B, RABEP1, RACGAP1, RAD23B, RAD50, RAI14, RAPH1, RASSF3, RBM14, RBM27, RC3H1, RCAN2, RDH10, REG1B, RERE, RETSAT, REXO1, RFC1, RGL1,
RGMB, RGS4, RHOA, RHOBTB3, RHOQ, RHOT1, RIC3, RIOK1, RMDN3, RND3, RNF111, RNF114, RNF14, RNF182, RNF40, RORA, RPA1, RPL13A, RPL17-C18orf32, RPRD1B, RPRD2, RPUSD1, RRM1, RRM2, RRM2B,
RRP15, RSL24D1, RSPRY1, RTL8A, RUNX1, RUSC1, RXRA, S100A16, SACM1L, SACS, SAPCD2, SARAF, SAV1, SAXO6, SBF1, SCAMP1, SCML1, SCOC, SDC1, SDC4, SDCBP, SDHAF2, SDR39U1, SEC14L1, SEC23A,
SEC61A1, SECISBP2L, SELENOI, SELENON, SELENOT, SEMA6D, SEPTIN2, SERBP1, SERP1, SESN2, SETD6, SFXN1, SFXN3, SGTA, SH3BP2, SH3BP5, SH3BP5L, SH3GL1, SH3PXD2A, SHANK2, SHB, SHOC2, SIGMAR1, SIK1, SIX1,
SLC16A1, SLC16A14, SLC1A2, SLC22A23, SLC22A9, SLC25A12, SLC25A23, SLC25A28, SLC25A33, SLC25A40, SLC26A2, SLC31A1, SLC35F2, SLC38A1, SLC39A10, SLC39A14, SLC39A6, SLC6A6, SLC7A11, SLTM, SMAD5, SMARCD1, SMC4, SMCR8, SMG1,
SMG8, SNN, SNRK, SNRPF, SNX1, SNX27, SOCS6, SORBS2, SORT1, SOX4, SOX5, SOX9, SPCS3, SPECC1L, SPRED2, SPRTN, SPRYD7, SPTY2D1, SREK1IP1, SRSF5, SSH2, SSR3, SSX2IP, ST3GAL2, STARD4,
STAU2, STK39, STK40, STMN1, STX12, SUSD1, SYAP1, SYF2, SYNJ2, SZRD1, TAF11, TAF15, TAF5, TANC2, TAOK2, TBC1D2B, TCF4, TEAD1, TENT5A, TERF2IP, TET3, TFRC, TGOLN2, TGS1, THBD,
THBS1, TIA1, TIMM10B, TJAP1, TJP1, TMCO1, TMED5, TMEM106B, TMEM123, TMEM127, TMEM131, TMEM167A, TMEM170B, TMEM184B, TMEM245, TMEM248, TMEM37, TMEM65, TMEM97, TMSB4X, TMX1, TMX3, TNFRSF10B, TNFRSF12A, TNFSF10,
TNRC6B, TNS1, TOMM40L, TOR1AIP1, TP53INP2, TPD52, TPM3, TPP1, TRAF6, TRAK1, TRAM2, TRIM2, TRIM22, TRIM47, TRIM5, TRIM8, TRRAP, TSKU, TSLIG2, TSPAN13, TTLL7, TUBG2, TWF1, TXNDC12, TXNDC5,
TXNIP, TXNRD1, TYK2, UBE2B, UBE2G1, UBE2I, UBE2J1, UBE2Z, UBN2, UBP1, UFL1, UGGT1, UNC13B, UNKL, UPF2, USP22, USP8, USP9X, UTRN, VAMP3, VDAC1, VGLL4, VKORC1L1, VLDLR, VMA21,
VMP1, WAPL, WASF3, WASL, WDFY3, WDR36, WDR4, WDR6, WDR76, WHAMM, WNK1, WNT10B, XPO1, XRN1, XRN2, YAP1, YIPF5, YJU2B, YPEL5, Z83844.2, ZBTB10, ZBTB2, ZBTB33, ZBTB34, ZBTB38,
ZBTB41, ZBTB5, ZC3H6, ZCCHC10, ZDHHC2, ZFP36L1, ZMAT3, ZMYND8, ZNF12, ZNF217, ZNF223, ZNF275, ZNF304, ZNF367, ZNF37A, ZNF441, ZNF451, ZNF460, ZNF516, ZNF561, ZNF562, ZNF587, ZNF592, ZNF644, ZNF652,
ZNF711, ZNF791, ZNFX1, ZRANB1, ZRANB2, ZSWIM6
